Structure: ABpraaaapp
Species: Caenorhabditis elegans
Database: Alliance of Genome Resources curated wild-type expression
Description: embryonic cell
Identifier: WBbt:0006690
Parent terms: is a embryonic cell

Genes expressed here (3):
- egl-18 (Putative transcription factor egl-18): (Nematoda Life Stage, in situ reporter) PMID:11532911
- elt-6 (Transcription factor elt-6): (Nematoda Life Stage, in situ reporter) PMID:11532911
- ten-1 (EGF-like domain-containing protein;Teneurin-1;Tox-GHH domain-containing protein): (Nematoda Life Stage, in situ reporter) PMID:15936327
